Disease: joint contractures, osteochondromas, and B-cell lymphoma
Species: Homo sapiens
Database: GenCC gene-disease validity submissions
Identifier: MONDO:0859369

Genes (1):
- NFATC2 (nuclear factor of activated T cells 2): limited (autosomal recessive, Ambry Genetics); limited (unknown, Labcorp Genetics (formerly Invitae)) PMID:35789258
